Gene list: gabra4
Organism: Homo sapiens
Source: Harmonizome dataset GeneRIF Biological Term Annotations
Set type: biological term
Association: gene-biological term associations from literature-supported statements describing functions of genes
Measurement: association by literature curation
gamma-aminobutyric acid (GABA) A receptor, alpha 4. Gamma-aminobutyric acid (GABA) is the major inhibitory neurotransmitter in the mammalian brain where it acts at GABA-A receptors, which are ligand-gated chloride channels. Chloride conductance of these channels can be modulated by agents such as benzodiazepines that bind to the GABA-A receptor. At least 16 distinct subunits of GABA-A receptors have been identified. This gene encodes subunit alpha-4, which is involved in the etiology of autism and eventually increases autism risk through interaction with another subunit, gamma-aminobutyric acid receptor beta-1 (GABRB1). Alternatively spliced transcript variants encoding different isoforms have been found in this gene.[provided by RefSeq, Feb 2011] (NCBI Entrez Gene Database, 2557)

Genes (4):
GABRA4, GABRB1, GABRE, GABRQ
